# PMC9528698-NIHMS1835045-supplement-Supp Table 44 9.xlsx-TTN control-Gene TTN

Organism: Homo sapiens
Source: Enrichr library Rummagene kinases
Set type: gene sets mined from supplementary tables of open-access papers
Resource: https://rummagene.com/

Genes (88):
WASHC2C, INSR, TSC22D3, HGF, PRKAR2B, PRELID2, PKP2, HLA-DRB5, SRGAP1, GLDN, ZBTB16, DPEP2, MS4A14, TXNIP, HLA-DQB2, TCAP, ELMO1, CHPT1, HLA-DRB3, RPL8, TPM1, PDK4, HLA-DRB4, CCNG2, FYN,
MB, SARAF, ECI1, MS4A4A, ABTB3, NPPA, MEGF9, ITM2B, WASHC2A, SLC44A2, MDH1, IL15, NHSL1, PSTPIP2, SNX10, SLC1A3, GCLC, ALOX15B, MYL3, PDE3B, TANC2, DTNA, HLA-DQA2, MYL2, CD74,
HLA-DRB1, ZNF846, CSGALNACT1, JAML, HDAC9, IMMP2L, TFCP2L1, SMAP2, CPM, OGFRL1, HLA-DQA1, COX7A1, CCND3, KIAA0513, ATP10A, PLCB1, VNN1, ADAMTS10, CELF2, PRKCE, TUT7, MS4A4E, SORT1, PRKCH, CLEC4E,
ST6GALNAC3, SRGAP2, FKBP5, HLA-DQB1, GARNL3, KCNE1, FAM117B, RASAL2, HLA-DRA, KANTR, CSRP3, NUDT16, GFOD1

Study: PMC9528698
